GGG codon-amino acid adaptor activity
Candida albicans SC5314, Gene Ontology annotations

A triplet codon-amino acid adaptor activity that recognizes a GGG codon.

Identifier: GO:0033464
Parent terms: is a triplet codon-amino acid adaptor activity
Aspect: molecular function
Evidence codes: ISM sequence model

Genes annotated directly (1):
- tG(CCC)1 (tRNA-Gly): enables, ISM PMID:9023104
